Structure: Z2
Species: Caenorhabditis elegans
Database: WormBase anatomy annotations
Description: Germ line precursor cell
Identifier: WBbt:0004576
Parent terms: is a germline precursor cell; is a embryonic cell

Genes expressed here (55):
- act-1 (Actin-1): WBPaper00002044
- ama-1 (DNA-directed RNA polymerase II subunit RPB1): WBPaper00002044
- cdc-25.1 (M-phase inducer phosphatase cdc-25.1): WBPaper00005294
- ced-7 (ABC transporter ced-7;ABC transporter domain-containing protein): WBPaper00003091
- cep-1 (Transcription factor cep-1): WBPaper00057093
- cgh-1 (ATP-dependent RNA helicase cgh-1): WBPaper00004905
- cpb-1 (Cytoplasmic polyadenylation element-binding protein 1): WBPaper00060886
- daf-18 (Phosphatidylinositol 3,4,5-trisphosphate 3-phosphatase and dual-specificity protein phosphatase daf-18): WBPaper00035407
- dao-5 (Nucleolar protein dao-5): WBPaper00041268
- gcna-1 (Germ cell nuclear acidic-1 protein): WBPaper00060301
- gem-4 (Nicotinic receptor-associated protein 1): WBPaper00006177
- gld-1 (Female germline-specific tumor suppressor gld-1): WBPaper00002610
- gld-4 (Poly(A) RNA polymerase gld-4): WBPaper00033036
- glh-1 (ATP-dependent RNA helicase glh-1): WBPaper00041419
- glp-1 (glp-1/Notch intracellular domain): WBPaper00002044
- gpa-16 (Guanine nucleotide-binding protein alpha-16 subunit): WBPaper00005822
- heri-1 (Chromo domain-containing protein): WBPaper00055642
- hlh-2 (Helix-loop-helix protein hlh-2): WBPaper00002826
- hrde-2 (Protein hrde-2): WBPaper00059606
- hsp-90 (Heat shock protein 90): WBPaper00002044; WBPaper00006057
- htp-1 (HORMA domain-containing protein): WBPaper00060886
- htp-3 (HORMA domain-containing protein): WBPaper00037950
- ife-3 (Eukaryotic translation initiation factor 4E-3): WBPaper00056833
- ima-2 (Importin subunit alpha-2): WBPaper00005484
- klp-18 (Kinesin motor domain-containing protein): WBPaper00006197
- let-502 (Rho-associated protein kinase let-502): WBPaper00006149
- lin-26 (Transcription factor lin-26): WBPaper00050698
- lsl-1 (C2H2-type domain-containing protein): WBPaper00062587
- mcm-4 (DNA replication licensing factor mcm-4): WBPaper00037904
- mdf-1 (uncharacterized protein): WBPaper00031557
- mel-11 (cGMP-dependent protein kinase interacting domain-containing protein): WBPaper00006149
- mes-2 (Histone-lysine N-methyltransferase mes-2): WBPaper00003144
- mes-3 (Polycomb protein mes-3): WBPaper00005019
- mes-4 (Histone-lysine N-methyltransferase mes-4): WBPaper00005301
- mes-6 (Polycomb protein mes-6): WBPaper00003145
- mip-1 (HTH OST-type domain-containing protein): WBPaper00061596
- mom-2 (Protein mom-2): WBPaper00038522
- nos-1 (Nanos-type domain-containing protein): WBPaper00003762
- nos-2 (Nanos-type domain-containing protein): WBPaper00003762
- nos-3 (Nanos-type domain-containing protein): WBPaper00003692
- pal-1 (Homeobox protein pal-1): WBPaper00040986
- pan-1 (P-granule-associated novel protein 1): WBPaper00040830
- par-1 (Serine/threonine-protein kinase par-1): WBPaper00002189; WBPaper00056302
- par-2 (RING-type domain-containing protein): WBPaper00002581
- pcn-1 (Proliferating cell nuclear antigen): WBPaper00066425
- pie-1 (Pharynx and intestine in excess protein 1): WBPaper00002527; WBPaper00003175
- rec-8 (Meiotic recombination protein rec-8): WBPaper00037950
- set-2 (Histone-lysine N-methyltransferase set-2): WBPaper00005020
- spn-4 (RRM domain-containing protein): WBPaper00005822
- sun-1 (Sun domain-containing protein 1): WBPaper00006526
- tln-1 (FERM domain-containing protein;I/LWEQ domain-containing protein;Talin central domain-containing protein): WBPaper00050698
- vab-1 (Ephrin receptor 1): WBPaper00035407
- vbh-1 (RNA helicase): WBPaper00041165
- wago-4 (Argonaute protein wago-4): WBPaper00054570
- xnd-1 (X chromosome NonDisjunction factor): WBPaper00048566

Genes expressed here: WBPaper00045691 (5):
- inx-22 (Innexin)
- inx-14 (Innexin-14)
- inx-21 (Innexin)
- inx-9 (Innexin)
- inx-8 (Innexin-8)
